# response to insecticide (GO:0017085)

Organism: Mus musculus
Source: miEAA, GO Annotations indirect mature

microRNAs (8):
mmu-miR-132-3p mmu-miR-145a-5p mmu-miR-340-5p mmu-miR-466d-5p mmu-miR-466i-5p mmu-miR-466k mmu-miR-466l-5p mmu-miR-5101
